positive regulation of keratinocyte differentiation (GO:0045618)
Mus musculus, miEAA, GO Annotations indirect mature

microRNAs (28):
mmu-miR-1187 mmu-miR-1198-5p mmu-miR-129-5p mmu-miR-139-5p mmu-miR-146a-3p mmu-miR-146a-5p mmu-miR-146b-5p mmu-miR-297a-5p mmu-miR-297b-5p mmu-miR-297c-5p mmu-miR-298-5p mmu-miR-301b-3p mmu-miR-3059-5p mmu-miR-3473c mmu-miR-34a-3p mmu-miR-34a-5p mmu-miR-34c-5p mmu-miR-377-3p mmu-miR-380-3p mmu-miR-466a-5p mmu-miR-466d-5p mmu-miR-466e-5p mmu-miR-466i-5p mmu-miR-466k mmu-miR-466l-5p
mmu-miR-466p-5p mmu-miR-511-3p mmu-miR-675-3p
